# protein lysine delactylase activity

Organism: Rattus norvegicus
Source: Gene Ontology annotations
Aspect: molecular function
Evidence codes: IEA electronic annotation; ISO sequence orthology; ISS sequence or structural similarity

Catalysis of the reaction: H2O + N6-lactoyl-L-lysyl-[protein] = (S)-lactate + L-lysyl-[protein].

Genes annotated directly (4):
- Hdac1 (histone deacetylase 1): enables, ISS; IEA; ISO
- Hdac1l (histone deacetylase 1-like): enables, IEA
- Hdac2 (histone deacetylase 2): enables, ISO
- Hdac3 (histone deacetylase 3): enables, ISS; IEA; ISO

Identifier: GO:0160216
Parent terms: is a catalytic activity, acting on a protein; is a deacylase activity
